PC3
Homo sapiens, Harmonizome dataset CCLE Cell Line Gene Mutation Profiles

Set type: cell line
Association: gene-cell line associations by mutation of gene in cell line
Measurement: gene mutation by hybrid capture sequencing

Genes (72):
ABCA3, ACKR3, ADAM28, ADGRG4, AKAP12, AKAP9, ALPK2, ASTN1, AURKC, CAMK2A, CDK11B, CEP43, CHIC2, CLTCL1, COQ8A, CREB3L2, CSF3R, CTBP2, CXCL12, CXCR2, DAB1, DACH1, DAPK2, EIF4E, EPHA6,
FLI1, FN1, GRIA3, GUCY2C, HDLBP, HIF1A, HNF1A, HOXA9, IL1A, ILK, IRAK2, ITPR2, KLK7, LETM2, MAF, MAML3, MAP3K1, MAP3K14, MAP4K1, MAPKAPK3, MAPKBP1, MCM3AP-AS1, MSH3, NCAM1, NR1H2,
OBSCN, PAX3, PCDH15, PDE4DIP, PGR, PI4KB, PIK3C2G, PRKCZ, PRKDC, RECQL4, ROBO2, SEPTIN9, TCF21, TFPT, TMEM123, TP53, TP63, TRPS1, TRRAP, TSC2, TTN, VEGFC
